Organism: Mus musculus
Source: miEAA, miRTarBase mature

microRNAs (6):
- mmu-miR-92a-3p
- mmu-miR-137-3p
- mmu-miR-153-3p
- mmu-miR-17-5p
- mmu-miR-20a-5p
- mmu-miR-363-3p

microRNA set: Tbx3
